# uterus (part 1 of 2)

Organism: Sus scrofa
Source: TISSUES (Jensen lab), experiments channel; confidence from 1 to 5
Aspect: BrendaTissueOBO
Further genes annotated only to more specific terms: 5141

An organ of the female mammal for containing and usually for nourishing the young during development previous to birth.

Genes annotated directly: confidence 0, Array (1518):
UPF2, KBTBD3, MIR124A-2, SLC24A2, LANCL1, HEPHL1, C16orf58, A0A5G2QKY7_PIG, RBM12B, SNX11, PLCD3, KLHDC9, VCF1, GNB1L, UTF1, NCF1, LOC100518330, APLF, DPP10, NR2C2AP, WDR4, C3orf67, POP1, ERP27, TMEM178A,
LEP, DCLRE1B, NRIP2, LOC100152710, TCF23, C15H2orf69, TPBG, LOC100625662, GRK7, ITFG2, MEGF11, BIN3, SPEF2, GJA5, GPR176, BLTP3B, MST1, NSRP1, CTPS1, SBSPON, REEP1, LCN6, ALDH1A1, DENND2B, LOC100153094,
A0A5G2QZE0_PIG, P2RY10, C9orf131, IQUB, TAFA3, CDC37L1, SLTM, RUMY1, KMT5B, AARS2, LMX1A, NTF4, IL18R1, RIMS1, PRSS56, CAMK1, CSMD1, NAA30, KLHL29, SLC25A21, PCMT1, MTOR, AP5M1, BCL11A, RASA2,
TMEM177, CITED4, RPS6KA2, DEPDC1B, DNAJC12, CGREF1, NME2, SATB1, CNTNAP1, HOXD3, ADI1, PSMA2, FOXF2, ssc-miR-365-3p, PRKCQ, NCLN, MAPDA, CLEC2B, ADGRG2, PPARA, EVI5L, TAF1A, VWA2, NT5E, ZDHHC23,
MAFK, MED10, CYSRT1, SMAD3, PPP2R3A, PPP1R16B, XIRP2, MIDEAS, DOK7, VILL, C2CD3, FZD10, TMEM138, PPIP5K1, RNF121, MRS2, SECISBP2, WFIKKN2, UNC13C, KIAA0754, BCL7B, NSMCE4A, FAXDC2, BICD1, CEP57L1,
GLMP, NEXMIF, LEMD2, TCTN2, KCNU1, MAP1LC3A, COASY, FKBP1B, HIVEP1, STX1A, FBP1, HP, ADPRH, BEST1, NTM, MON1B, LETM2, GPC4, GSTA1, TMEM63A, TUFT1, KIF2C, DBNDD1, FASTKD2, OMA1,
TRIM45, CALY, RMDN3, LMX1B, KCTD17, LOC100152878, TNS2, TDRKH, TDRD12, SH2D3C, ACAT1, DPH6, ANKS1A, RAB26, TKTL2, LRRC24, XRCC2, DIP2B, ERO1B, DTX3, SCRT1, DCBLD2, ATOH8, DNAH12, CCL19,
GPRIN1, DTX1, SORCS3, NPM3, SDHD, TRUB2, F1RN91_PIG, ZNF205, CDC123, FOXA2, MDFI, F1S975_PIG, CDC25A, HPD, HOXB2, PTH1R, EVC, SOD3, TXNL4A, DNAJC18, KLHL23, MED25, DPF3, BTBD19, FKBPL,
LCOR, CCDC74B, SLC35F2, OSTF1, NSUN4, ERCC6, NOS1AP, IFFO2, PDCD7, PIK3IP1, RNF138, AZIN2, NKX2-8, ELAVL3, LOC100521140, ADAM11, HSD17B1, RRH, SPATA6L, SERINC2, GDPD5, DDX4, OASL, SLC4A1AP, KIF4A,
CEACAM16, PRDM6, NPFF, LARS2, RRP12, RUBCNL, SLC45A3, WASF1, TTF2, RBM23, EMC9, ABHD1, RIPPLY1, FERMT1, CACNA1E, CADM3, PDYN, FAN1, UBE2T, POU3F4, TGFB3, KCNK15, GZMM, SOST, ERICH3,
RNF222, RMI1, ZNF646, PDE1B, KIF5A, AASS, C5orf30, SLC25A15, CTTNBP2, CCDC61, NPTXR, NECTIN2, SGTB, USP11, ANKRD13B, SPCS1, RINT1, ZC3H6, PLAG1, MRPS31, UNKL, ETNPPL, PKD2L1, MAGEF1, CMTM5,
RINL, PKLR, TBC1D12, FAM161B, SP6, P2RX2, ANGPTL7, PDZD7, EGLN2, HHLA2, BOLA3, INF2, TRIM62, CXXC5, C6H19orf18, MTFR2, URM1, GAST, SESN2, ADAMTSL4, TRIM7, MANSC4, LDLRAD2, SAXO6, NOL8,
COL9A2, RPS6KA5, PIEZO2, RPRD1A, ERMARD, COL8A1, DPY19L4, CCL24, NUP35, SUSD4, HDAC8, TMA16, PACC1, CSF3, ZC2HC1A, LRRC8C, PKNOX2, PHLPP2, EEF2KMT, LONRF1, KIF26B, OPA1, LOC100627167, RAD54L2, VIPR2,
FOXP2, A0A5G2QGQ9_PIG, RAB11FIP3, MROH6, HAS2, ITIH2, FAM53C, LHCGR, KRT15, GBE1, TRAPPC12, DNAAF5, NPY1R, NQO1, NEK8, PENK, MYO18B, CEP57, MAU2, CCDC120, C12orf56, DLX1, DOLPP1, ELAPOR1, CA10,
ITGB5, FKRP, RAB4B, MAP2K6, CYP39A1, GPATCH1, KCNK6, WRAP53, ZNF671, HINT3, PABPN1L, SOHLH1, RPL26L1, CAV2, ADGRF5, NCKIPSD, GLRB, ZC3H3, AHSG, PPP1R21, GPRASP2, MYCN, CD68, KIFC3, SCN3A,
INSC, EEIG2, ARID4A, LOXL2, SLC20A2, NKG7, RGR, ZCCHC8, POU2AF1, SLC39A14, COP1, PPP6R2, WWC2, NSUN5, SMOC1, LOC100153719, PAK6, ZNF740, PLCD4, LRRC18, ENTR1, DMXL1, HEPACAM2, DBP, AFG1L,
DZIP1L, SLC35A1, TLR8, USP28, ZNF385B, STOX1, DNAJC2, CEP131, TRAPPC11, MATN1, PARPBP, HEXIM2, ZKSCAN4, UBXN2A, CENPP, PRSS22, WHAMM, ADAMTS20, PEBP4, FOS, LRP11, HMOX1, TCEAL4, RGS12, CDC20B,
IKBKE, ARHGAP44, CP, NEFM, FLYWCH1, PRKDC, SLC47A2, N4BP3, CHRD, FAM217B, ACADM, SLCO5A1, GCNT1, MAP9, FOXI2, FBXW8, AWAT2, OSGEPL1, DAW1, TMEM126B, PKD1, CLEC3B, OR10A4, BORCS5, E2F1,
ZNF711, PLAAT3, LNX1, DNAAF8, OGG1, LOC100156062, ZNF467, QPCT, KLHL35, PUSL1, MLKL, F1RF63_PIG, TRAPPC14, CTRL, ZFHX4, UNC5A, HSD11B2, MAP1A, NEK2, LTV1, TMEM45B, RPS6KA6, ZFP92, NDUFA5, ME2,
CA13, DDRGK1, UBE2V1, P3H3, ASTN2, ADRB1, PMEPA1, HCRT, DUSP2, NFATC2IP, SCN7A, CGRRF1, TLE3, MSANTD3-TMEFF1, HNMT, CTNNA2, SIRT7, CNTROB, ASB2, GOLGB1, CNOT6, TEDC2, AKAP7, STX1B, ARHGEF1,
ZPR1, DCLK2, SRCIN1, NPAT, OBP2B, FRG1, RPAP3, FGF21, BACH2, LOC100524156, RPL27, TSFM, IRGQ, TMEM54, TSPAN6, FNDC4, KLHL33, IFFO1, ISM1, RIBC2, PLPP7, CDKL2, KIRREL3, LRTM2, STEAP3,
DGAT1, RBM41, GREB1L, ARRDC3, IFT56, NLGN1, TAF6L, SLC35F1, SMAD6, DSG1, ASAH2, PXDC1, LCK, ZNF7, RNF152, TTLL7, WDR27, GASK1B, ACYP1, CELA1, WNT5A, PCGF6, TANGO2, PXYLP1, EPDR1,
HELQ, TOR2A, PRPSAP2, B4GALT2, NTN3, MIR99B, ZNF787, TMEM242, ZBTB1, PIK3R4, A0A5G2R0P8_PIG, HOXB5, DNHD1, NMUR1, SCNN1D, MYO1G, ODAD4, PIDD1, ZDHHC15, UCP2, LMTK1, GRK4, GPX2, TBC1D14, MIR181C,
SDF2L1, LHX4, PPFIBP2, DHCR7, HK3, DHODH, RAD51C, TPT1, ZNF23, LRRN3, CCDC9, OR51E2, R3HCC1L, ASTN1, CEP78, ZFYVE26, LOC100513259, F1ST22_PIG, HMGB2, SLC35F5, FAM170B, MYH7, PROK1, IL34, UNC5D,
C17orf80, PANX1, FSD1L, DCDC2, HSPB9, CDC14A, RNF214, PYROXD2, ATR, NACAD, SHISAL1, SOCS7, CACNG5, E2F7, SEMA3D, IQSEC3, IFN-DELTA-5, HSD17B7, DNAL1, CD69, C3orf18, CHST9, RAD52, SEC31B, DNAJC21,
LIMK1, MANBA, CYREN, TGM3, ZUP1, DUOX2, LOC100515166, HACL1, CREB3L4, TBC1D32, KIAA0586, TRIM66, GRID2, ENTREP3, SEMA3G, CDH23, RSPH14, CFL2, ATG4C, HRH1, MAN2C1, ISX, LOC100517649, HS3ST3A1, NPW,
ROGDI, LOC100622082, MIR378-1, TCAP, PCGF1, IL10RA, VAMP1, LOC100513863, XYLT1, A0A5G2QIM0_PIG, FGF12, LOC100515784, TRIM3, KRT10, ZNF81, KASH5, CEP135, JADE1, STXBP5, SIX2, UNC13B, NDOR1, ACE2, COLEC10, CRNN,
WNT9B, DMRTA2, LOC100623999, OSBPL5, PARD6G, MIR100, MAIP1, PER1, ANKRD6, SH2D7, FGF20, GASK1A, MNMIP1, SOAT1, NDP, KIAA1614, ALG12, TAC4, TMEM230, ABCA3, DDX31, ETFRF1, ORC6, PROCR, ARHGAP11A,
ABCB6, EGFLAM, KAZALD1, SLC9B2, LOC110256581, KIF18B, GXYLT2, C4orf46, FAM3A, C1QL3, LRRC46, LOC100519473, CHD1, MIRLET7I, ZNF689, CCM2, NDC80, K7GRN6_PIG, DNASE1, TMEM145, DBF4, TACC2, SCYL3, PRICKLE3, TLL1,
MIR324, CDK2, GTF2H3, ZWILCH, SDCCAG8, ARID3B, KYNU, SFMBT1, ACACB, FRMD1, LOC100124654, HHIPL1, ZBTB26, GAREM2, BAG1, GOT1, CIDEA, CPEB1, PLCL1, CDH2, WDHD1, AKAP5, IHH, RSPH3, ZC3H12B,
HLF, CFAP157, CEP290, ZNF521, MEGF8, DYNC1I1, PRM2, TTC8, NAA16, CGNL1, GPR108, MSH5, ATF5, KCTD7, NRARP, ZSCAN31, LRSAM1, ATG14, TAF5, LOXL1, PLPPR1, EBF4, EGFL6, TREM1, C19orf12,
PNKP, RAB11FIP5, PLK3, DCAF11, TBC1D22B, FOXM1, STK10, TTC29, TOX, GUCY2D, MTAP, CTDP1, CFAP91, TBX15, FTH1, ALKBH2, SPTLC3, ERBB3, SPATA20, MTERF2, CNNM4, SEC16B, CIDEB, SPACA4, RALGPS1,
E2F3, UBOX5, CD36, OTOS, BICRA, MPHOSPH8, CLC, TG, TUBE1, XKR4, ASB8, CLTRN, HSD3B1, CASR, TGFB1, EFCAB6, TOMM20L, CRPPA, MAST2, SEMA4A, UBE2U, ALOX5, NRK, RNF157, SDC1,
LOC100523624, SPATA3, CAND2, ZNF35, ssc-miR-139-5p, FAM78B, SEMA6C, TUSC1, MED15, CSK, CCDC24, EIF3M, TMEM266, TMPRSS6, F1S1S3_PIG, ZNF146, PRRT2, XRCC3, SLC5A8, SFTA2, ABCA7, LIPM, KDM6B, TTC7A, SEZ6L,
TBXAS1, ZBTB37, LGI1, ATXN2L, AGAP3, A1CF, GSE1, GZMB, DYSF, LOC100524508, ARHGAP28, FAM78A, STRIP2, POU6F2, VEGFD, ZNF34, METAP1D, DUSP15, TBX18, MIR214, A0A286ZS45_PIG, GGPS1, UBE2O, LINS1, RHBDF2,
FKBP5, DOCK11, MLH3, ZNF213, KIAA1143, C6H19orf33, GPR63, CCDC102A, APTX, TTC24, KCND3, SPSB4, TMEM234, POP4, ZNF395, HAT1, EVI5, NPTX1, NIM1K, LOC110258323, STX12, FBXL18, TMEM74, RAD51, LRRC4,
CA2, TNFRSF17, NUDT6, IL2RG, DIS3L, CAVIN4, MIR2411, OTUD7B, COL8A2, LOC102164650, C2, SRPK2, GFI1B, SAMD14, NDUFAF3, QRFP, LOC100520042, LPCAT1, LOC100737060, SOWAHB, FAM177B, CDCA2, CPLANE2, TRIB1, TBC1D16,
REC8, IL18BP, TSR2, F1SUX2_PIG, MDFIC, KIF21A, CDH22, TMEM8B, TCHP, SH2D6, NEURL3, YBX2, PTPRZ1, VSIG10L, PDE7B, CTNND1, LRRFIP2, TMEM150C, SAXO2, ZRANB3, GPR37L1, TMEM243, ATG9B, ISM2, ATP10A,
SCRN3, PPID, PLPPR4, MOCS1, NUDT5, A0A5G2R693_PIG, SCUBE3, MATCAP2, ZSWIM6, TARS1, KIAA2012, CLCN5, SLC26A2, MELK, WDR54, DOK5, STK40, FANCM, CAMTA2, GRP, SLX4, ADAMTS3, PRPF40B, MACO1, PSRC1,
PLA1A, NOL10, EDAR, TIMM29, GUSB, DGKZ, FANCB, ABCG1, FBXO15, AS3MT, LSM11, PDE4B, LHX8, SLC5A4, TOR4A, FLT3, LOC100739499, SPDL1, CLSPN, CCDC138, PTH2, I3LA07_PIG, KCNJ11, PLAA, CPN1,
FNTB, HMGCL, NDE1, SEC61G, NEK10, KCNB1, PITX2, ZNF687, REG4, MRPL28, ENTREP2, ZER1, RECQL, GK, CLEC7A, PML, STRA8, DNTTIP1, TFPI, SLC35F6, LOC110255232, LOC110259001, RCCD1, SEMA4G, TRAIP,
TUBA8, NDUFAF7, OSBP2, OAS1, INO80E, LOC100622424, TTC39B, SLC30A8, THNSL1, TLL2, FIBIN, AMIGO3, SYNGR3, SNED1, TBCCD1, TMEM139, FUOM, OCIAD2, GPRASP1, BCAM, LOC100153093, PSMC3IP, PRND, SKA3, SEC14L5,
BCL11B, PTPN7, SHROOM3, CRISPLD1, WNT10B, PRKAR1B, HSF1, CCN4, WDR33, SETD1A, SLC75A1, EMILIN3, NRROS, HIPK3, CXCR4, ZCRB1, LDLRAD3, ZNF2, NKX2-4, ARHGEF7, FIGLA, ARK2C, LRRC43, EZH1, NDUFAF2,
ADAM8, IL12A, MIR184, SLC13A5, MGAT5B, DSN1, ZNF365, ZNF624, GLI4, SLU7, NTHL1, COMMD8, OXNAD1, SACS, PALM2AKAP2, TAF3, RNPEPL1, SETD9, SLITRK5, CRB2, RECQL5, SFR1, BMPER, ATOSB, UTP20,
HPS5, CRTAP, FST, RAP1GAP, GCA, TAMALIN, CCDC177, CCNJL, KISS1, ZNF18, A0A287B6P1_PIG, LOXL4, SLC5A2, TRMO, RNF20, CORO1A, TUBGCP2, ARHGAP20, LOC100152873, ESPNL, FHDC1, SLC45A4, POMT1, KLF9, SCO2,
LOC100512210, FGFR3, LACC1, ACKR1, GTF3C1, TPM4, HMX2, B3GNT6, KSR1, DRD2, PTPN18, TTC39C, THAP4, PAQR6, TOE1, DDIT4L, ACOX2, GOLGA5, EML2, SPTY2D1, TRIM68, BCAP29, CNTNAP5, DISP3, LYSMD4,
MEIS3, MRC1, CD44, ANGEL2, GALP, TCHHL1, ERBB2, MYB, ssc-miR-155-3p, ASPM, SLC1A1, BCL10, RHBDD3, WDR38, ISCA2, TMEM158, SHARPIN, LOC100154757, LOC100624136, DLGAP1, FBXW10B, PRKAA2, ZNF839, MIR323, ZNF202,
SYT1, GPR39, ALDH1A2, STC1, FBXL6, THAP3, P3H2, COMMD6, HAND1, NDRG2, GDAP1L1, NEURL4, ZNF514, LOC100512174, APOE, CLIP2, LAPTM5, PTPRU, CCDC81, PPP1R3D, KLHL32, KCNK17, FIG4, ZNF697, PGLYRP1,
ZNF335, GTF2H2C, SGO1, SUSD3, LOC100157785, TMEM151B, CPNE5, PPP1R3G, RANGRF, PCYOX1L, SLC2A11, PSMD14, GFER, PNCK, ANKRD42, RCAN2, MCUB, LIMD2, FBXO24, DFFB, DHX40, PRKCG, ANKS3, THAP7, ITGBL1,
SEMA3F, LOC100154959, CFP, GATA5, ZMAT5, PMM1, NEURL1B, EXOSC1, HS6ST3, PLAC8, RXYLT1, SEMA4F, PIGQ, C11orf54, PROX1, TCF15, XRCC1, GAR1, ARHGEF15, FGF13, PASK, PELP1, VENTX, CTSS, FOXA3,
LOC100524737, INKA2, VWF, ARHGAP45, TTF1, UBXN8, CFAP52, PIGV, SCUBE2, ASXL3, TBC1D17, ARHGAP23, PNOC, STIM2, ZFP1, TRMT10B, LOC100153240, PRPF31, MGAT2, SKA1, REEP6, CACNA1I, GNPDA2, MCHR1, RAP1GDS1,
CD3G, SLC36A4, ZBTB16, KLHL1, ZC3H4, HDGFL1, RAB3IP, BHLHA9, TRPV5, JAM2, CPSF2, KRIT1, ADORA2A, RTRAF, ACOT6, ZNF143, KDM1B, ADAP2, MIR504, CELA2, KCP, CCNQ, SYBU, DHX29, TTBK2,
SLC28A1, CCL17, AP3M2, LBX1, RUFY3, ZNF451, SHE, POLL, SNTA1, FKBP7, CPT2, PPP1R3B, A0A5G2R0J5_PIG, SUV39H1, NUF2, MTERF1, RNF151, FAM149B1, NAPB, CDH16, TMEM168, REV1, HMX1, NKAP, C11orf80,
TRIM14, MPZL3, PRPS2, FAM89A, ZSCAN20, NLRP7, MYPOP, COIL, ADAMTS19, SYT2, SLC39A8, MAGOHB, C14H22orf15, JMJD6, RTF2, LOC100157391, ENGASE, NKIRAS1, FAM76B, VSTM2A, DIPK2B, ALKBH8, SPRY4, LRP3, ZBTB12,
NEDD4, ZNF613, XPA, ARHGAP36, CDK1, CHRNA9, DNA2, NETO1, SYN2, ZNF674, CEBPA, HMGXB3, MRPS27, KIF1C, BCO2, SLC25A16, MGAT4C, TNFRSF19, ZNF713, LOC100156766, FCAMR, MICAL1, AMBRA1, JAK2, TRNT1,
ZNF831, CLK3, EED, KLHL3, FCRLA, F1RWE6_PIG, CCBE1, CYP21A1, UBE2QL1, DZIP3, THEMIS2, USP13, MCF2, TARBP2, NUP93, C12orf49, NUDT13, ADAM15, WRNIP1, SLCO2A1, SELP, OSGIN2, GRIK3, CAMK1G, PHF7,
KPNA5, ABCC3, STAG3, PARS2, CIT, HOXA7, INHBA, CRY1, SWT1, CEP85L, OLFM3, CASP9, TMEM117, CARD10, AOC1, GNB3, TAF12, MIPEP, AARD, CFAP44, SLC35H1, SNX20, PRKAG3, RIPK4, GGH,
CELSR3, DNAL4, NTN5, DCLRE1A, HOXC13, TYW5, TRIM59, RAB29, RAC2, HOXB6, ERMAP, LOC100738412, RHOD, APOBEC3B, DHX8, RAD51B, ZBTB18, A0A287AW63_PIG, CIITA, PSD, HECTD4, RELN, DLEU7, MYRIP, FDXACB1,
KNDC1, USP2, GFRA4, FGD5, PSD3, STK32C, SFSWAP, MEDAG, CLYBL, ANKZF1, CD22, CIART, LOC100514860, KCNT2, TENT4A, POFUT1, STAP2, PHF10, SIRT1, ENDOV, HFM1, VIPR1, HMGB3, METTL22, PRF1,
TEX2, IFT74, MIR95, ZBTB7B, UPB1, ANKRD22, I3LND9_PIG, ATXN7L2, INO80B, NOXA1, PLD1, CDH24, ALG14, RPRML, RASL11B, LOC100525318, AMELX, SHCBP1, H2AC1, TCF7L1, C1H15orf61, WDR87, UBE2B, RBBP8NL, CADM2,
GALNT9, PICK1, BICDL1, NKX6-1, KCNJ3, LIG1, DLGAP2, MBD1, PIKFYVE, NGB, TPMT, P2RX6, IGDCC4, PIF1, ETV1, SIPA1L2, TACC3, PCYT1B

Genes annotated directly: confidence 1, Array (1945):
PHF12, NME7, KPTN, CEP164, PPP6C, ATG2B, PLSCR4, RGPD4, MRPL13, CDK20, GAMT, WDR70, SLC25A29, FBXO42, DNAJB4, MRPL52, MICU1, SNX27, RALGPS2, CYRIA, TTBK1, DOCK1, PBXIP1, LOC100157987, TSPAN11,
MITF, TRUB1, ARHGEF16, KIF11, INTS7, ASB7, MANEA, MIEF1, COX7C, FUT8, F8A1, ARHGAP21, HSF2, UBA6, LMBRD2, RCOR1, KIF23, LOC110258620, PDPR, CAPZA1, VAC14, PHF2, HNRNPD, ssc-miR-199b-5p, MIR338,
TSPYL2, EBF1, IKZF4, PCSK6, NCKAP5L, PHACTR3, DLG1, CNOT11, CCDC14, TRNAU1AP, NDST2, ANK2, STRADB, TATDN2, PRELID3B, JADE2, LIN54, CREM, NCBP3, TARDBP, LOC102158693, SZT2, VPS54, HCFC2, MTSS2,
TNPO3, PECR, LZIC, KCND2, BCAS3, DENR, ACADVL, ZCCHC2, LOC100624152, PPHLN1, TRARG1, TMEM213, RPS2, LOC102165849, CFAP70, RHOQ, NR4A3, DNAJC13, CHST3, SMG5, CSGALNACT2, ESCO1, MIS18BP1, OSTM1, KTN1,
ASPDH, AQP5, DDX50, VRK1, RET, MAP4K4, PLEKHG2, PSIP1, ANKRD10, DACT1, MCL1, SCMH1, TUB, DGKH, TEP1, AHNAK, ENG, GNAI1, SUPT6H, ABCC5, MTR, CATSPERG, VPS28, SOCS5, JPH4,
GRIA4, PCSK1N, PLOD1, FAM221B, ssc-miR-455-3p, DNAAF2, U2SURP, PWP1, SH3KBP1, FANK1, MIR30D, NANOG, NEDD1, TRAF3IP2, RAD21, ICA1L, CDK6, PWWP3B, ARL6, CSF1, ZNF217, NTNG1, PARP11, ZNF398, SAMD8,
GALR3, PSMD11, HLTF, KLHL5, ELF2, MTSS1, BCKDK, SGSH, PJA2, RNF111, MIA3, MED1, RUNX1T1, BICD2, MIR195, NIPAL1, MRTFB, CUX2, CTBP2, TAX1BP1, C14H12orf43, STBD1, FOXP4, SUCLA2, CBR4,
MIR9-1, SHQ1, LOC100520329, RBM17, NR2F1, VAPA, GMNN, ABI2, BTC, KIFAP3, MEGF6, NASP, PWWP3A, TBC1D23, UTS2, MICAL3, NCOA2, C2orf76, HCFC1R1, LRRN4, RBBP6, LRRC3C, PTPRA, SLC25A27, DLGAP5,
STX7, WDR20, SPAG16, B3GLCT, APOA1, ODR4, TMTC1, GTF2IRD1, XRN1, TAF1B, SPPL2A, CARF, NUMA1, DCP1B, MRPS2, CHPT1, HYCC2, AGPAT2, ZKSCAN8, BICRAL, RIPK2, PDIK1L, ZEB2, SIK3, TTLL1,
EMC1, FANCI, NT5DC2, AEBP2, ZSCAN26, RANBP9, CPXM2, EMCN, SCNM1, TCEA1, SLC38A5, ZNF268, KIF1B, PITPNA, ARHGAP29, NUBP1, CENPW, ITGB1BP1, CABIN1, FAR2, DAB1, MBD6, PHETA1, CHD8, PTGFR,
SNRK, RHOB, CCHCR1, NOL3, CLPB, MSANTD2, OXR1, RRP1B, MRPL47, GULP1, XRN2, CSPP1, ADGRL3, MAPK8, MCM8, SMARCAD1, MIR383, CHMP4B, CHIC2, PDE3A, LOC100525350, SBDS, SH3RF1, SLC25A24, TYSND1,
GAN, PPME1, CNOT6L, ELMOD2, GHRHR, ADAMTS5, MORC2, SELENON, ARSJ, LOC100521562, FUNDC1, LOC100157955, STON2, KIAA1671, CCDC88A, UROS, ART4, TET3, PIGO, GATA3, TRIO, DUSP18, USP8, NEMF, FEN1,
ATP6V1E1, NCOA4, KIZ, FAM168A, GRIFIN, COX15, MED14, AKAP9, EYA1, SEC23B, LRCH4, CDON, BACH1, RPL22, SLC30A5, FASTKD4, PCM1, POGLUT1, ABRAXAS2, MAST4, AFDN, LSM2, ADGRL1, MYO9A, SETDB2,
AHCTF1, STK38, WDR7, TRAF3, NELL2, FARSB, SYMPK, MAP3K2, DIXDC1, ITPR2, CATSPER2, DCTPP1, SRC, MTFR1L, SCN8A, TLE2, AGTR1, SLC4A3, KRTCAP3, XBP1, DUSP1, PLEKHA6, ATG3, TMEM237, LIPE,
RIC8B, SNX9, MTUS1, TTC31, SH3PXD2A, THOC7, CABCOCO1, CAPZA2, OSBPL1A, MAGI3, PRAP1, PI15, CDC20, PHEX, TMCO1, RMDN1, DNMBP, SEMA3A, STK3, UCHL3, LRIG3, GNL3, EEF2, POLR3F, PTGIS,
MSH4, ZHX1, COPS2, FAM204A, RCHY1, WBP1L, NCAPG, ASF1B, PLK4, SYT9, GUCA2B, FBXO7, MIR181B-2, PGS1, MBNL3, LRCH3, DISP1, SULF1, RBM6, EPS15, LIFR, PAK3, ADAMTSL1, AAK1, PLBD2,
ESCO2-2, PBK, RTN4R, PTGES, POSTN, BMP7, SP2, TP53BP2, CACNB2, TNPO2, CASC3, TSC1, NCAPG2, XPNPEP3, RHOT1, UVRAG, SMU1, LRCH1, PHC3, EXO5, DENND5A, CREB1, TMEM67, MFNG, BRIX1,
TOR1AIP1, LRFN5, TDRD3, ADGRB3, BAZ2A, LATS1, AKAP17B, JPT1, PARP2, SLC7A2, TBC1D2B, PITPNM3, TMEM144, PAPPA, MBNL2, PRPF40A, POGZ, MAP3K20, NFXL1, KANK1, SLAIN1, GDF10, LPAR4, MESP2, LMNB2,
RNF11, UNK, AAAS, KERA, RUVBL1, OLFML2B, TEAD4, ANKRD16, TAOK3, ARFGEF2, GPC6, RRN3, LCAT, SS18, FIP1L1, CCDC80, CDA, NOVA2, NKRF, SGO2, ANXA7, ATP5PO, ANKMY2, KAT6A, RNF139,
NOL4L, MEOX2, ATP1B2, GTF3C3, TBPL1, WT1, NKD1, TRA2A, NPEPPS, FTSJ1, TCP1, TMEM41A, ARGLU1, MLXIP, PPIL3, WNK2, HCN3, MTIF2, ZNF277, SCART1, KATNIP, SLC38A6, TEX264, ANPEP, NBN,
TSTD2, TADA2B, TAL1, ASXL1, SLA2, WBP11, ORAI3, MARCHF6, RPS6KB1, TRPS1, DLL1, CD4, PLCE1, BMP1, TRIM9, CHODL, NDRG1, APBB2, SPICE1, CD99L2, SLC15A2, MAK16, GMPS, HEXD, MIR574,
SSPN, ZNF292, HHAT, UBL5, HNF4A, AHNAK2, MIR23A, MAML2, BAZ1A, PEX11A, CAMK1D, PRDX3, LEO1, KIF24, SEC63, RECK, HOXA4, SLC25A37, MOSPD2, C1orf21, BRPF1, SCFD1, XPR1, ABHD5, AK4

Identifier: BTO:0001424
Parent terms: is a internal female genital organ
Child terms with annotated genes: uterine cervix (8908)
